Disease: dental fluorosis
Species: Saccharomyces cerevisiae S288C
Database: Alliance of Genome Resources disease annotations
Description: A tooth disease characterized by enamel discoloration resulting from excess fluoride ingestion during tooth formation.
Identifier: DOID:13711
Synonyms: Dental Fluoroses; intrinsic enamel discolouration of fluorosis; Mottled Enamel; Mottled Enamels; mottled teeth; mottling of enamel
Parent terms: is a tooth disease
Evidence codes: IEA electronic annotation

Associated genes (3):
- DNM1 (dynamin-related GTPase DNM1): marker via orthology, IEA based on Dnm1l (Rno)
- FIS1 (Fis1p): marker via orthology, IEA based on Fis1 (Rno)
- FZO1 (mitofusin): marker via orthology, IEA based on Mfn1 (Rno)
